negative regulation of chemokine (C-X-C motif) ligand 2 production
Mus musculus, Gene Ontology annotations

Any process that stops, prevents or reduces the frequency, rate or extent of chemokine (C-X-C motif) ligand 2 production.

Identifier: GO:2000342
Synonyms: negative regulation of CXCL2 production; negative regulation of MIP-2 production; negative regulation of MIP2 production; negative regulation of SCYB2 production
Parent terms: is a negative regulation of chemokine production; is a regulation of chemokine (C-X-C motif) ligand 2 production
Regulates: negatively regulates chemokine (C-X-C motif) ligand 2 production
Aspect: biological process
Evidence codes: IEA electronic annotation; ISO sequence orthology

Genes annotated directly (3):
- Oas3 (2'-5' oligoadenylate synthetase 3): involved in, IEA; ISO
- Map2k5 (mitogen-activated protein kinase kinase 5): involved in, ISO; IEA
- Klf4 (Kruppel-like transcription factor 4 (gut)): involved in, IEA; ISO

Genes annotated directly: involved in, ISO (6):
Oas1a Oas1f Oas1h Oas1c Oas1d Oas1e
